Poecilotheria metallica: curated Gene Ontology annotations
Source: UniProt-GOA
Evidence codes: EXP inferred from experiment

extracellular region (cellular component, GO:0005576)
- P0DQO0 (Mu-theraphotoxin-Pm1a): located in, EXP PMID:32092883
- P0DQO1 (Mu/delta-theraphotoxin-Pm2a): located in, EXP PMID:32092883
